GO0001502 cartilage condensation
Homo sapiens, miEAA, miRWalk GO mature

microRNAs (34):
hsa-let-7a-5p, hsa-let-7b-5p, hsa-let-7e-5p, hsa-let-7f-5p, hsa-miR-1-3p, hsa-miR-101-3p, hsa-miR-106a-5p, hsa-miR-124-3p, hsa-miR-125b-5p, hsa-miR-141-3p, hsa-miR-145-5p, hsa-miR-148b-3p, hsa-miR-15b-5p, hsa-miR-18a-5p, hsa-miR-199a-5p, hsa-miR-19a-3p, hsa-miR-19b-3p, hsa-miR-202-3p, hsa-miR-204-5p, hsa-miR-205-5p, hsa-miR-21-5p, hsa-miR-26a-5p, hsa-miR-26b-5p, hsa-miR-29a-3p, hsa-miR-29b-3p,
hsa-miR-29c-3p, hsa-miR-330-3p, hsa-miR-335-5p, hsa-miR-34a-5p, hsa-miR-34b-3p, hsa-miR-34c-5p, hsa-miR-375-3p, hsa-miR-769-5p, hsa-miR-877-5p
